cydB/appC KO iModulon
Escherichia coli K-12 MG1655, iModulonDB, dataset modulome

Function: cydB/appC KO and compensatory regulatory changes
Category: Energy Metabolism
Method: independent component analysis of an RNA expression compendium
Expression variance explained: 0.10%

Member genes:
- cydB (b0734): cytochrome bd-I ubiquinol oxidase subunit II [Energy production and conversion]
- appC (b0978): cytochrome bd-II ubiquinol oxidase subunit I [Energy production and conversion]
- menE (b2260): o-succinylbenzoate--CoA ligase [Coenzyme transport and metabolism]
- menC (b2261): o-succinylbenzoate synthase [Coenzyme transport and metabolism]
- nuoB (b2287): NADH:quinone oxidoreductase subunit B [Energy production and conversion]
- arcA (b4401): DNA-binding transcriptional dual regulator ArcA [Transcription]
- yjjY (b4402): protein YjjY
